Organism: Homo sapiens
Source: Harmonizome dataset CCLE Cell Line Gene Mutation Profiles
Set type: cell line
Association: gene-cell line associations by mutation of gene in cell line
Measurement: gene mutation by hybrid capture sequencing

Genes (71):
- IL1R1 (interleukin 1 receptor type 1)
- GSDME (gasdermin E)
- ROR2 (ROR family WNT receptor 2)
- PIK3C2G (phosphatidylinositol-4-phosphate 3-kinase catalytic subunit type 2 gamma)
- ITPR2 (inositol 1,4,5-trisphosphate receptor type 2)
- ADGRG4 (adhesion G protein-coupled receptor G4)
- MAP2K1 (mitogen-activated protein kinase kinase 1)
- SPEN (spen family transcriptional repressor)
- BTG1 (BTG anti-proliferation factor 1)
- KMT2C (lysine methyltransferase 2C)
- FOXO4 (forkhead box O4)
- ITGB4 (integrin subunit beta 4)
- ADAMTS18 (ADAM metallopeptidase with thrombospondin type 1 motif 18)
- SCYL3 (SCY1 like pseudokinase 3)
- RECQL4 (RecQ like helicase 4)
- NUP133 (nucleoporin 133)
- KALRN (kalirin RhoGEF kinase)
- PTPRU (protein tyrosine phosphatase receptor type U)
- CD44 (CD44 molecule (IN blood group))
- GRIA3 (glutamate ionotropic receptor AMPA type subunit 3)
- CXCL12 (C-X-C motif chemokine ligand 12)
- STK16 (serine/threonine kinase 16)
- EGF (epidermal growth factor)
- LMO2 (LIM domain only 2)
- PIK3C2A (phosphatidylinositol-4-phosphate 3-kinase catalytic subunit type 2 alpha)
- ERBB4 (erb-b2 receptor tyrosine kinase 4)
- KAT6B (lysine acetyltransferase 6B)
- AKAP12 (A-kinase anchoring protein 12)
- CHRNA5 (cholinergic receptor nicotinic alpha 5 subunit)
- MYLK (myosin light chain kinase)
- TNK2 (tyrosine kinase non receptor 2)
- GUCY2C (guanylate cyclase 2C)
- EP300 (EP300 lysine acetyltransferase)
- PPP3CB (protein phosphatase 3 catalytic subunit beta)
- BCR (BCR activator of RhoGEF and GTPase)
- URB2 (URB2 ribosome biogenesis homolog)
- CACNB2 (calcium voltage-gated channel auxiliary subunit beta 2)
- ETV1 (ETS variant transcription factor 1)
- CLTCL1 (clathrin heavy chain like 1)
- EIF4B (eukaryotic translation initiation factor 4B)
- NEK3 (NIMA related kinase 3)
- HIF1A (hypoxia inducible factor 1 subunit alpha)
- NR1H2 (nuclear receptor subfamily 1 group H member 2)
- EPHA6 (EPH receptor A6)
- TNIK (TRAF2 and NCK interacting kinase)
- TTN (titin)
- ILK (integrin linked kinase)
- MECOM (MDS1 and EVI1 complex locus)
- TRPS1 (transcriptional repressor GATA binding 1)
- FGFR3 (fibroblast growth factor receptor 3)
- ERCC4 (ERCC excision repair 4, endonuclease catalytic subunit)
- ARID1A (AT-rich interaction domain 1A)
- DDX10 (DEAD-box helicase 10)
- IKBKB (inhibitor of nuclear factor kappa B kinase subunit beta)
- STK31 (serine/threonine kinase 31)
- PAX3 (paired box 3)
- BTRC (beta-transducin repeat containing E3 ubiquitin protein ligase)
- CDKN2C (cyclin dependent kinase inhibitor 2C)
- NAV3 (neuron navigator 3)
- ADAM10 (ADAM metallopeptidase domain 10)
- CEP43 (centrosomal protein 43)
- ALPK1 (alpha kinase 1)
- PRKDC (protein kinase, DNA-activated, catalytic subunit)
- CTBP2 (C-terminal binding protein 2)
- NCAM1 (neural cell adhesion molecule 1)
- MAP3K14 (mitogen-activated protein kinase kinase kinase 14)
- STRADA (STE20 related adaptor alpha)
- ADAM28 (ADAM metallopeptidase domain 28)
- NPR1 (natriuretic peptide receptor 1)
- HSP90B1 (heat shock protein 90 beta family member 1)
- MAML3 (mastermind like transcriptional coactivator 3)

Gene set: SNU761
cell line derived from liver (Cancer Cell Line Encyclopedia)
